Transcription factor: HELT (helt bHLH transcription factor)
Species: Homo sapiens
Database: ChEA3 tissue library, lung
Content: genes co-expressed with the factor in samples of this tissue

Co-expressed genes (300):
DCAF12L1, KRT28, COL2A1, TFAP2B, UTS2R, VCX, TUBB2B, MSX2, DLX5, HMGB3P10, POU2AF3, OR2H5P, PCDH19, CDH24, TMEM183AP1, AMY2A, AP002530.2, ACTG1P22, HOXD13, HMX1, FOXI1, ADGRB2, GBX1, ZNF285BP, CDH22,
LRIT3, AC009336.19, HMGN1P13, RGS21, AL022345.7, ZCCHC12, C22orf31, FOXD4L1, TMEFF2, ZNF519P4, H3-3A, RP11-38J22.2, RORB, SEPHS1, RP4-612B18.3, LL0XNC01-240C2.1, AC017104.4, SPINK6, RPS15AP36, PHB1P6, AL022345.10, RP11-488L18.6, PITX2, CTD-2367A17.1, GPR62,
FBN3, SOX9, OR2H2, DBIP2, AK4P5, FOXD4L6, HNRNPA1, MREGP1, RP4-597N16.1, HMGN5, PIRT, MRPL40P1, RP11-1021O19.2, SOSTDC1, RP1-101K10.4, ANKRD34B, OR5G5P, ADNP2, RP11-197B12.1, SRRM5, KCNAB3, AP001331.1, RP11-66N11.6, POU4F3, RP11-565J7.1,
CCSAP, HOXC10, ST8SIA2, AC090286.2, DHX9, UBE2QL1, SNRPFP2, SPMIP10, OR2T8, CENPF, NSG1, TMSB15A, AP002414.1, PHB1P5, DCAF4L1, VHLL, DUSP9, GPR161, CERS6, GS1-304P7.1, HNRNPA3, C1QL4, RP11-734C14.2, DYNC1I1, CBX2,
FDPSP8, VN1R90P, CENPL, PAK6, RP11-481A20.4, MTCO1P12, ZKSCAN8P2, RPL12P30, PNN, ANP32E, SOWAHA, H2BW2, MSTN, AC117947.1, HMX3, CCKBR, TLL1, HDAC9, HNRNPA0, CSPG5, RP11-58A17.3, RP11-325P15.1, EIF3KP1, RP11-115N12.1, RP3-461F17.1,
PCDHB2, OR11M1P, SEPTIN14P12, TXNDC16, CBS, CLCP2, HMGB2, RP3-336K20__B.2, MEX3A, UCK1, TXNRD3, DIRAS1, RP11-15H20.2, PLPPR3, HOXC9, CNR1, LMNB1, FOXD4L4, CFL1P8, GS1-304P7.2, SETD1B, HNRNPR, PARP1, HOXA9, AIF1L,
ADAM1A, GRM2, SAMD5, RP11-447H19.2, KISS1R, DCP2, NUCKS1, PPM1AP1, ALG1L11P, PAX2, RP11-1167A19.6, HNRNPDL, IP6K2, CNTF, MTA2, TARDBP, FREY1, AC018641.7, POGK, PHF13, RP11-216N14.5, NUF2, ZNF24, CADM4, ZNF833P,
SLC25A6P4, ANXA1, NKX2-5, FAM90A25P, SPSB4, RP11-460N20.7, PDCL2, GRIK2, TRA2B, PRIMA1, AMH, OR2T33, MARCKSL1, IPO9, RP11-121C6.4, RRH, HOXC11, AC005740.4, AC013439.4, EEF1A1P39, UBL4B, B4GALNT4, RP11-344E13.1, RGL1, FAM169A,
CDK2, SMG7, ZNF90P2, SERTAD4, HMGB3P3, KRT9, PIANP, RNF182, BAMBI, RP11-296L22.7, CAVIN4, NODAL, B4GALNT1, C1orf115, RP5-1099C19.2, IVNS1ABP, RP11-158C21.2, RP11-751K21.1, ILF3, FAM111B, PLPPR4, SRP9, HMGN1, GSC, SHISA8,
RP5-874C20.7, FBXO5, EIF3LP3, PRCC, TUBB, RP11-490D19.11, DESI2, HNRNPF, PDX1, SLC25A18P1, RBM8A, LIN9, BOC, LRRC66, AC073143.1, MTND2P13, PTMAP1, SEMA6C, FAM168B, MDK, TBX1, CRYM, RP11-361M10.3, MYLK2, SMO,
RCC2, SAP30L, QRICH2, SCN4A, SLC26A10P, EBF4, SYT10, RAB5CP2, LGALS8, GPR27, KREMEN1, MKX, HNRNPD, SPIN1, UNC119B, APAF1, ETNK2, YOD1, RPL13AP, ZWINT, PRRT4, TOMM20, KLHL29, GNRH2, ARID1A,
CHST9, AHCTF1, LRRIQ4, ANP32A, ZNF664, RPL19P1, TAF5L, HNRNPA2B1, AADAT, PPAN-P2RY11, DCHS1, TLX3, LPGAT1, ACNATP, ATP1A1, LRP1B, NEK2, PPIG, CCNE1, HNRNPK, ZBED3, TMEM106C, Z95704.3, PRPS1P2, RPRD1A
